microRNA set: PSMA6
Species: Homo sapiens
Database: miEAA, NPInter mature

microRNAs (23):
hsa-miR-296-3p hsa-miR-326 hsa-miR-376b-3p hsa-miR-23c hsa-miR-409-5p hsa-miR-6866-3p hsa-miR-216a-3p hsa-miR-330-3p hsa-miR-433-3p hsa-miR-376a-3p hsa-miR-1193 hsa-miR-376c-3p hsa-miR-199b-5p hsa-miR-130a-3p hsa-miR-331-3p hsa-miR-22-3p hsa-miR-23b-3p hsa-miR-188-3p hsa-miR-668-3p hsa-miR-30e-3p hsa-miR-377-3p hsa-miR-23a-3p hsa-miR-100-5p
